Organism: Homo sapiens
Source: Harmonizome dataset GAD Gene-Disease Associations
Set type: disease
Association: gene-disease associations curated from genetic association studies
Measurement: genetic association by data aggregation from genome-wide association and other genetic association studies

Genes (33):
MTHFD1, NOG, CYP1A2, TYMS, CD320, UCP2, PCMT1, MTHFD1L, TCN2, DHFR, VANGL2, SLC19A1, BHMT, CRABP1, PDGFRA, ZIC2, SHMT1, FOLH1, SHMT2, CRABP2, TCN1, BMP4, MTHFR, ALDH1A2, CCL2,
MTRR, CYP26B1, VANGL1, MTR, CBS, CXCL6, RFC1, CYP26A1

Set: neural tube defects
any structural anomaly of or development of the hollow epithelial tube found on the dorsal side of the vertebrate embryo that develops into the central nervous system (i.e. brain and spinal cord) (Mammalian Phenotype Ontology, MP_0002151)
